GO term: membrane protein intracellular domain proteolysis
Species: Dictyostelium discoideum
Database: Gene Ontology annotations
Description: The proteolytic cleavage of a transmembrane protein leading to the release of an intracellular domain.
Identifier: GO:0031293
Parent terms: is a membrane protein proteolysis
Aspect: biological process
Evidence codes: IBA biological aspect of ancestor

Genes annotated directly (1):
- mbtps2 (membrane-bound transcription factor peptidase, site 2): involved in, IBA
